GO term: endolysosome
Species: Gallus gallus
Database: Gene Ontology annotations
Description: An transient hybrid organelle formed by fusion of a late endosome with a lysosome, and in which active degradation takes place.
Identifier: GO:0036019
Parent terms: is a lysosome; is a endosome
Child terms with annotated genes: endolysosome membrane (5)
Aspect: cellular component
Evidence codes: IEA electronic annotation

Genes annotated directly: located in, IEA (5):
- CATSPER4 (cation channel sperm associated 4)
- RASEF (RAS and EF-hand domain containing)
- RAP2A (RAP2A, member of RAS oncogene family)
- SMPD1 (sphingomyelin phosphodiesterase 1)
- RUFY4 (RUN and FYVE domain containing 4)

Further genes annotated to more specific terms (5):
ABCB6, SLC15A4, TASL, TMEM173, TPCN2
